GO term: alpha,alpha-trehalase activity
Species: Candida tropicalis MYA-3404
Database: Gene Ontology annotations
Description: Catalysis of the reaction: alpha,alpha-trehalose + H2O = 2 D-glucose.
Identifier: GO:0004555
Parent terms: is a trehalase activity
Aspect: molecular function
Evidence codes: IEA electronic annotation

Genes annotated directly (2):
- ATC1 (alpha,alpha-trehalase): enables, IEA
- NTH1 (alpha,alpha-trehalase NTH1): enables, IEA
